Organism: Homo sapiens
Source: Enrichr library PFOCR Pathways 2023
Set type: genes read from a pathway figure of a published paper
Resource: https://pfocr.wikipathways.org/

Genes (16):
XIAP, TRADD, SRC, BAD, INA, BAX, APAF1, CDK4, MTOR, FAS, BID, TNF, FADD, BCL2, TRAF2, STAT3

Set: PMC3417440 F1
Study: PMC3417440
